Transcription factor: Hic2 (hypermethylated in cancer 2)
Species: Mus musculus
Database: TransmiR v3, ChIP-seq

Level 1: binding at a predicted promoter (2):
- mmu-mir-101c
- mmu-mir-7b
